Organism: Canis lupus familiaris
Source: Gene Ontology annotations
Aspect: molecular function
Evidence codes: IBA biological aspect of ancestor; IEA electronic annotation

Genes annotated directly (2):
- APOC3 (apolipoprotein C3): enables, IEA; IBA
- ANGPTL4 (angiopoietin like 4): enables, IBA; IEA

Genes annotated directly: enables, IEA (4):
APOA2, FAF2, APOC2, ANGPTL3

Further genes annotated to more specific terms (7):
PINLYP, ANXA2, A0A8I3P130, LOC100687983, ANXA1, ANXA3, APOC1

GO term: lipase inhibitor activity
Binds to and stops, prevents or reduces the activity of a lipase, an enzyme that catalyzes of the hydrolysis of a lipid.
Identifier: GO:0055102
Parent terms: is a enzyme inhibitor activity
Child terms with annotated genes: phospholipase inhibitor activity (8)
